TORC1 signaling
Homo sapiens, Harmonizome dataset GO Biological Process Annotations 2023

Link: http://amigo.geneontology.org/amigo/term/GO_0038202
Set type: biological process
Association: gene-biological process associations from curated gene annotations
Measurement: association by literature curation

Genes (11):
LARP1, MLST8, NPRL3, LAMTOR3, MTOR, LAMTOR2, LAMTOR1, LAMTOR5, LAMTOR4, RPTOR, CARD11
